# abnormality of the humeral diaphysis

Organism: Homo sapiens
Source: Harmonizome dataset GWASdb SNP-Phenotype Associations
Set type: phenotype
Association: gene-phenotype associations by manual GWAS curation
Measurement: genetic association by data aggregation from genome-wide association and other genetic association studies

An anomaly of the humeral diaphysis. (Human Phenotype Ontology, HP_0003926)

Genes (365):
HLA-DRA, IL23R, STAT4, TSBP1, LPP, ATG16L1, NOTCH4, TNXB, BLTP1, OTUD3, ATXN2, ITGAM, HLA-DPA1, ERBB3, BAG6, TAP2, MCCD1, CARINH, HLA-F-AS1, EHMT2, CLEC16A, HLA-DMB, C2, NAA25, CD58,
NKX2-3, ETS1, CTSH, HLA-DQA2, HLA-DQB2, HLA-DRB4, IL13, EVI5, TAGAP, ZGPAT, CFB, TRAF1, TNFRSF1A, TNFSF14, AHI1, TNPO3, LACC1, BTNL2, PUS10, TNIP1, HLA-DQA1, TNFAIP3, GSDMB, CEP43, MST1,
MMEL1, BACH2, GLIS3, ANKRD55, CD86, SIRPG, IL2RA, HLA-DMA, CCR6, CD69, IFIH1, PRKD2, CYP24A1, METTL1, CDSN, PSORS1C1, POU5F1, CTLA4, CBLB, STAT3, SP140, PTPN2, TNFSF15, TCF19, SLC30A7,
KIF1B, BANK1, RNF5, BRD2, NCOA5, SPRED2, PPT2, CDKAL1, ZMIZ1, STAT2, LOC100506459, ITLN1, JAZF1, INAVA, ATXN2L, AGAP2, HORMAD2, SBNO2, DHX16, ICOSLG, AGER, TIMMDC1, MALT1, CD247, CD6,
IGF2, PHRF1, DKKL1, MAPK1, ZNF767P, SKAP2, ICOS, RNASEL, HLA-DPB1, PXK, PLEK, PVT1, ARHGAP31, CD40, CLECL1, CD226, SPATA2, MPV17L2, MERTK, C6orf15, ADAD1, SLC15A2, UBASH3A, BATF, CIMAP1B,
IL7R, CTNNA3, MLANA, ZFP90, LOC100506047, SLC44A4, IL17REL, MACIR, FAM107A, HLA-F, RPS6KB1, KCNMA1, ZBTB46, MANBA, SOX5, PRRC2A, HSPA1L, WHR1, MGAT5, EPS15L1, SKIC2, HCG22, HACE1, PRKRA, SPEF2,
LOC100294145, NELFE, SAE1, AK5, SUMF1, MSH5, MPHOSPH9, MYNN, SNHG28, TMEM39A, CLSTN2, SYK, GRB10, ARHGEF10, GPC5, PVR, ZNF433, KIF21B, VAV2, TRIM31, KANK1, MUCL3, LINC01551, ASAP1, PDZRN4,
CSMD1, LEKR1, NDFIP1, DNAJB11, RAPGEF5, RPL5, RREB1, RELN, FCRL3, NRXN1, MOG, C1GALT1, ALPK2, TRIM2, EGFL6, CHST12, PLCL2, NLRP11, CARMIL1, SLC24A3, TIAM1, TOGARAM2, TLL1, PCSK5, YWHAG,
MET, AXDND1, OPCML, TG, KPNB1, IL12A, LOC100506023, NCKAP5, GPR75-ASB3, SAMD12, VTI1A, POPDC3, POU2F3, FHIT, DDX39B, IMMP2L, HSDL1, ETV6, CDH18, PCDH7, DYSF, DIPK1A, ELMO1, ERBB4, PHACTR2,
HS6ST3, TRIM10, HDAC9, SDCBP2, NXN, TBC1D4, CLDN14, RNF213, PARD3B, TNKS, SMAD3, EFNA5, APBB1IP, MCTP2, CNDP2, GRM7, DGKQ, DPPA2, PKIA, HEMK1, RBMS3, CCHCR1, MAML3, GATC, CYFIP1,
NKAIN2, ALDH1A2, EVA1A, HSD17B2, CD300A, ZNF423, NSD1, CASK, COL27A1, SLIT3, NPHS2, DENND1A, ERG, TGFBR3, LRRC4C, PSORS1C2, ANKRD26P3, GRIK1, NRG1, GALNT17, CTNND2, STX8, E2F5, MAGEB10, TNP2,
RBFOX1, TRAPPC9, ST6GALNAC3, LOC388210, CACNA2D1, CPVL, MUC22, PTCHD1-AS, CPE, KSR2, ARHGEF12, CADM2, MUC21, SYN3, ZBTB20, CRACD, CPNE4, AACS, RIN2, BABAM2, ARHGEF3, TRIM26, ASB3, APOM, DNAAF4,
A2ML1, PLXNA2, CNTN6, ROBO2, OSBP2, NCF4, IL6, EPHA6, SFSWAP, LOC158435, RPS6KA1, ARHGAP17, PPP3CA, ZFP69, IL7, RAB3B, HNRNPLL, RRP1B, ALK, ARMC9, GFI1, AGBL1, KDM4C, TSPAN16, IRAK2,
GRIK4, GIMAP1-GIMAP5, DSCAML1, NOL10, TENM4, CENPM, AGPAT1, CHODL, RSPO2, NPAS3, C1QB, SUSD3, DOCK2, SORBS2, CADPS2, FBXO32, USP8, HPGDS, DNM3, LRRK1, UNC5B, PTGER3, CTNNA2, ICAM3, PDZD2,
CDH11, TTYH2, IL12RB2, HAPLN1, COL25A1, PAK5, TAFA1, MXD1, HDGFL3, DIAPH1, CYB5B, LOC440600, KLRB1, DSCAM, STK39

Link: http://jjwanglab.org/gwasdb/gwasdb2/gwasdb2/go_trait/HP:0003926
